# hypotrichosis-lymphedema-telangiectasia syndrome

Organism: Drosophila melanogaster
Source: Alliance of Genome Resources disease annotations
Evidence codes: IEA electronic annotation

A syndrome characterized by onset at birth or early childhood of progressive hypotrichosis, lymphedema, and telangiectasia that has material basis in homozygous or compound heterozygous mutation in the SOX18 gene on chromosome 20q13.33.

Associated genes (1):
- Sox15 (Sox box protein 15): implicated via orthology, IEA based on SOX18 (Hsa)

Identifier: DOID:0111361
Synonyms: HLTS
Parent terms: is a autosomal recessive disease; is a telangiectasis; is a syndrome; is a hypotrichosis; is a lymphedema
Child terms with annotated genes: hypotrichosis-lymphedema-telangiectasia-renal defect syndrome (1)
